Set: abnormal organ of corti morphology
Species: Mus musculus (genes given as human orthologs)
Database: Harmonizome dataset MPO Gene-Phenotype Associations
Description: any structural anomaly associated with the highly specialized epithelium in the floor of the ductus cochlearis; also referred to a spiral organ (organum spirale), or acoustic papilla (Mammalian Phenotype Ontology, MP_0000042)
Link: http://www.informatics.jax.org/searches/Phat.cgi?id=MP:0000042
Set type: phenotype
Association: gene-phenotype associations from phenotyping studies of knockout mice
Measurement: association by various assays depending on phenotype

Genes (156):
ACAN, ACTG1, ADGRV1, ALG10, AP3D1, APOE, ATOH1, ATP2B2, ATP8B1, BARHL1, BBS1, BBS4, BDNF, BMP4, BSN, CACNA1D, CALCB, CASP3, CDH23, CDKN1B, CDKN2D, CELSR1, CHD7, CHRNA10, CHRNA9,
CLDN11, CLDN14, CLDN9, CLIC5, CLRN1, COL11A1, CYS1, DCHS1, DVL3, EDNRB, ELMOD1, EMX2, EPS8, EPS8L2, ESPN, ESR2, EYA1, FAT4, FBXO2, FGF20, FGFR1, FGFR3, FSCN2, FZD4, GABRA5,
GABRB2, GABRB3, GATA3, GBX2, GFI1, GJB6, GPX1, GRID1, GRXCR1, GSDME, HES1, HES5, HOXB2, HR, IDUA, IGF1R, JAG1, JAG2, KCNJ10, KCNMA1, KCNQ1, KCNQ4, KIT, LAMA2, LHFPL5,
LMX1A, LOC102723475, LOXHD1, LRP6, LRTOMT, MARVELD2, MCOLN3, MIR96, MITF, MKKS, MKS1, MPV17, MSRB3, MYO15A, MYO3A, MYO6, MYO7A, NAGLU, NDP, NFKB1, NGFR, NOG, NOTCH1, NR2F1, NTRK2,
NTRK3, OTOA, OTOF, PAX2, PAX8, PCDH15, PDZD7, PHEX, POLG, POU4F3, PSAP, PTK7, PTPN11, PTPRQ, RDX, ROR2, S1PR2, SCARB2, SCRIB, SEC24B, SIX1, SLC12A2, SLC12A6, SLC12A7, SLC17A8,
SLC19A2, SLC1A3, SLC26A4, SLC26A5, SLC4A7, SLITRK6, SOD1, SOX2, SPRY2, SRRM4, STRC, SUN1, SYNE4, SYNJ2, TECTA, THRA, THRB, TMC1, TMIE, TMPRSS3, TRIOBP, TSHR, TUB, UCN, USH1C,
USH1G, USH2A, VANGL1, VANGL2, WDPCP, WHRN
